# PERHEXILINE

Organism: Homo sapiens
Source: Harmonizome dataset DGIdb Drug Targets 2026
Set type: drug
Association: protein-drug associations by data aggregation and curation
Measurement: association by data aggregation

Genes (7):
- CPT2 (carnitine palmitoyltransferase 2)
- CPT1B (carnitine palmitoyltransferase 1B)
- CPT1A (carnitine palmitoyltransferase 1A)
- CYP2C19 (cytochrome P450 family 2 subfamily C member 19)
- CYP1A2 (cytochrome P450 family 1 subfamily A member 2)
- CYP2D6 (cytochrome P450 family 2 subfamily D member 6 (gene/pseudogene))
- CYP3A4 (cytochrome P450 family 3 subfamily A member 4)

Link: https://dgidb.org/results?searchType=drug&searchTerms=PERHEXILINE
